# acquired angioedema

Organism: Mus musculus
Source: Alliance of Genome Resources disease annotations
Evidence codes: IEA electronic annotation

An angioedema that is characterized by an acquired deficiency of (C1-INH) caused by either consumption or inactivation.

Associated genes (4):
- F12 (coagulation factor XII (Hageman factor)): marker via orthology, IEA based on F12 (Hsa)
- F2 (coagulation factor II): marker via orthology, IEA based on F2 (Hsa)
- F7 (coagulation factor VII): marker via orthology, IEA based on F7 (Hsa)
- Xpnpep2 (X-prolyl aminopeptidase (aminopeptidase P) 2, membrane-bound): implicated via orthology, IEA based on XPNPEP2 (Hsa)

Identifier: DOID:0080941
Synonyms: AEACEI; angioedema induced by ACE inhibitors
Parent terms: is a angioedema
